Organism: Homo sapiens
Source: miEAA, NPInter mature

microRNAs (15):
- hsa-miR-186-3p
- hsa-miR-193b-3p
- hsa-miR-194-5p
- hsa-miR-30a-3p
- hsa-miR-30b-3p
- hsa-miR-30c-1-3p
- hsa-miR-30d-3p
- hsa-miR-30e-3p
- hsa-miR-3170
- hsa-miR-323a-3p
- hsa-miR-330-3p
- hsa-miR-515-3p
- hsa-miR-615-3p
- hsa-miR-877-3p
- hsa-miR-92a-1-5p

microRNA set: CD99
